# Proteins Involved in Diabetic Nephropathy

Organism: Homo sapiens
Source: Enrichr library Elsevier Pathway Collection
Set type: genes taking part in a curated pathway
Resource: http://www.transgene.ru/disease-pathways/

Genes (175):
NOS3, IL1A, GREM1, SLC2A1, SMAD3, DKK1, SOX2, EGF, ACTG2, IGF1R, NCF1, USF2, NR1H4, MAPK9, AKT1, HPSE, EPO, NR3C2, HP, PTGS2, CXCL12, TNFAIP8, JAK1, PTEN, SERPINE1,
TIMP3, HIF1A, PTK2, EDNRA, MAPK14, TLR4, CREB1, BMP4, NFE2L2, IL18, ADAM17, ZEB1, JAK2, CNDP1, ETS1, PTGDS, AGTR1, AVP, PVT1, ROCK1, MMP9, PARP1, MAPK1, MTOR, ATP6AP2,
ESAM, REN, SIRT1, BGN, FN1, AGTR2, VIM, TXNIP, CDK2, CDKN1B, NOX4, TP53, GH1, TGFBR2, GAS6, CCN2, MMP2, NOTCH1, PRKCA, SERPINF1, SP1, VCAM1, GCG, AGER, HBEGF,
ACE2, MBL2, FGF21, SGK1, CCL20, SH2B2, IGF2, ICAM1, JAK3, KLK1, PTPN1, ARG2, TNFRSF11B, CNR1, MAPK3, SMAD1, PON1, MMP13, PLG, PON2, MTHFR, THBS1, STAT3, HGF, MIOX,
CYBB, MAPK7, CCR2, LEP, TNFSF10, TNF, CRP, ACE, SHC1, ALB, IGF1, TGFBR1, INS, ACACB, SOD2, BMP7, MMP12, KDR, CTNNB1, ELMO1, SMAD4, RHOA, MME, SREBF1, TIMP2,
NAMPT, FGFR2, DCN, NPPB, APOE, PRKCB, TXN, MAPK8, CXCL10, HMGCR, TGFB1, EDN1, SOD3, CYBA, MT-CO1, VEGFA, ILK, SMAD7, IL10, BDKRB2, STAT1, PPARD, NOS1, ARG1, MMP3,
CXCL8, ZEB2, EGFR, SPP1, PPARG, CCL2, COL4A3, SELP, PROC, NOS2, SERPINB7, CSF1R, PEBP1, MMP7, KL, IL6, AGT, ADIPOQ, NPPA, FGF2, SOD1, PLP1, VDR, HMOX1, PPARA
